Wide spaced nipples
Homo sapiens, Enrichr library DisGeNET

Set type: genes associated with a disease
Resource: https://www.disgenet.org

Genes (65):
- RAF1 (Raf-1 proto-oncogene, serine/threonine kinase)
- GRIP1 (glutamate receptor interacting protein 1)
- SMS (spermine synthase)
- PTPN11 (protein tyrosine phosphatase non-receptor type 11)
- PACS1 (phosphofurin acidic cluster sorting protein 1)
- TAC3 (tachykinin precursor 3)
- TACR3 (tachykinin receptor 3)
- UBE2A (ubiquitin conjugating enzyme E2 A)
- GNRHR (gonadotropin releasing hormone receptor)
- CERT1 (ceramide transporter 1)
- KAT6B (lysine acetyltransferase 6B)
- SOS1 (SOS Ras/Rac guanine nucleotide exchange factor 1)
- LZTR1 (leucine zipper like post translational regulator 1)
- B3GLCT (beta 3-glucosyltransferase)
- RIT1 (Ras like without CAAX 1)
- NSMF (NMDA receptor synaptonuclear signaling and neuronal migration factor)
- CILK1 (ciliogenesis associated kinase 1)
- PIGN (phosphatidylinositol glycan anchor biosynthesis class N)
- IBA57 (iron-sulfur cluster assembly factor IBA57)
- WDR11 (WD repeat domain 11)
- TFAP2A (transcription factor AP-2 alpha)
- BRAF (B-Raf proto-oncogene, serine/threonine kinase)
- KRAS (KRas proto-oncogene, GTPase)
- SOS2 (SOS Ras/Rho guanine nucleotide exchange factor 2)
- A2ML1 (alpha-2-macroglobulin like 1)
- PROK2 (prokineticin 2)
- DUSP6 (dual specificity phosphatase 6)
- HDAC4 (histone deacetylase 4)
- ANOS1 (anosmin 1)
- DHCR7 (7-dehydrocholesterol reductase)
- CBL (Cbl proto-oncogene)
- GATA4 (GATA binding protein 4)
- CHST3 (carbohydrate sulfotransferase 3)
- KANSL1 (KAT8 regulatory NSL complex subunit 1)
- FREM2 (FRAS1 related extracellular matrix 2)
- AMER1 (APC membrane recruitment protein 1)
- SMARCA2 (SWI/SNF related BAF chromatin remodeling complex subunit ATPase 2)
- HNRNPK (heterogeneous nuclear ribonucleoprotein K)
- OFD1 (OFD1 centriole and centriolar satellite protein)
- GNRH1 (gonadotropin releasing hormone 1)
- ERCC6 (ERCC excision repair 6, chromatin remodeling factor)
- FRAS1 (Fraser extracellular matrix complex subunit 1)
- NRAS (NRAS proto-oncogene, GTPase)
- KIFBP (kinesin family binding protein)
- KISS1 (KiSS-1 metastasis suppressor)
- FGFR1 (fibroblast growth factor receptor 1)
- CHD7 (chromodomain helicase DNA binding protein 7)
- RRAS (RAS related)
- CPT2 (carnitine palmitoyltransferase 2)
- IGF1R (insulin like growth factor 1 receptor)
- KLHL7 (kelch like family member 7)
- TUBB (tubulin beta class I)
- ASXL1 (ASXL transcriptional regulator 1)
- SPRY4 (sprouty RTK signaling antagonist 4)
- RASA2 (RAS p21 protein activator 2)
- NECTIN1 (nectin cell adhesion molecule 1)
- MEGF8 (multiple EGF like domains 8)
- HS6ST1 (heparan sulfate 6-O-sulfotransferase 1)
- GNPTAB (N-acetylglucosamine-1-phosphate transferase subunits alpha and beta)
- TBL1XR1 (TBL1X/Y related 1)
- PROKR2 (prokineticin receptor 2)
- TP63 (tumor protein p63)
- FGF8 (fibroblast growth factor 8)
- FGF17 (fibroblast growth factor 17)
- KISS1R (KISS1 receptor)
